cellular response to toxic substance
Canis lupus familiaris, Gene Ontology annotations

Any process that results in a change in state or activity of a cell (in terms of movement, secretion, enzyme production, gene expression, etc.) as a result of a toxic stimulus.

Identifier: GO:0097237
Parent terms: is a response to toxic substance; is a cellular response to chemical stimulus
Child terms with annotated genes: cellular response to mycotoxin (1); cellular detoxification (107)
Aspect: biological process
Evidence codes: IEA electronic annotation

Genes annotated directly: involved in, IEA (6):
- EDN1 (endothelin 1)
- EDNRA (endothelin receptor type A)
- OPRD1 (opioid receptor delta 1)
- PINK1 (PTEN induced kinase 1)
- PRKN (parkin RBR E3 ubiquitin protein ligase)
- TRPA1 (transient receptor potential cation channel subfamily A member 1)

Further genes annotated to more specific terms (108):
- A0A8I3MPJ5
- A0A8I3MQV8
- A0A8I3N0Y4
- A0A8I3NHE7
- A0A8I3NJR8
- A0A8I3NP28
- A0A8I3NWL4
- A0A8I3NXE5
- A0A8I3NY67
- A0A8I3PI24
- A0A8I3PNA7
- A0A8I3PNC6
- A0A8I3PR58
- A0A8I3PX46
- A0A8I3RVG4
- A0A8I3S5X5
- ABCB6 (ATP binding cassette subfamily B member 6)
- ADH4 (alcohol dehydrogenase 4 (class II), pi polypeptide)
- ADH5 (alcohol dehydrogenase 5 (class III), chi polypeptide)
- ADK (adenosine kinase)
- ALDH1A1 (aldehyde dehydrogenase 1 family member A1)
- ALDH3A1 (aldehyde dehydrogenase 3 family member A1)
- ALOX5AP (arachidonate 5-lipoxygenase activating protein)
- APOA4 (apolipoprotein A4)
- APOE (apolipoprotein E)
- APOM (apolipoprotein M)
- AQP8 (aquaporin 8)
- CAT (catalase)
- CCS (copper chaperone for superoxide dismutase)
- CERS1 (ceramide synthase 1)
- CP (ceruloplasmin)
- CYGB (cytoglobin)
- DUOX2 (dual oxidase 2)
- EPX (eosinophil peroxidase)
- ESD (esterase D)
- FABP1 (fatty acid binding protein 1)
- GATD1 (glutamine amidotransferase class 1 domain containing 1)
- GPX1 (glutathione peroxidase 1)
- GPX2 (glutathione peroxidase 2)
- GPX3 (glutathione peroxidase 3)
- GPX4 (glutathione peroxidase 4)
- GPX5 (glutathione peroxidase 5)
- GPX6 (glutathione peroxidase 6)
- GPX7 (glutathione peroxidase 7)
- GPX8 (glutathione peroxidase 8 (putative))
- GSR (glutathione-disulfide reductase)
- GSTK1 (glutathione S-transferase kappa 1)
- GSTO1 (glutathione S-transferase omega 1)
- GSTO2 (glutathione S-transferase omega 2)
- HAGH (hydroxyacylglutathione hydrolase)
- HAGHL (hydroxyacylglutathione hydrolase like)
- HBA
- HBB
- HBM (hemoglobin subunit mu)
- HBQ1 (hemoglobin subunit theta 1)
- LANCL1 (LanC like glutathione S-transferase 1)
- LOC100855634 (hemoglobin subunit zeta-like)
- LOC119870527 (chloride intracellular channel protein 1)
- LOC485255 (hemoglobin subunit epsilon-2)
- LOC609402 (hemoglobin subunit beta-like)
- LPO (lactoperoxidase)
- LTC4S (leukotriene C4 synthase)
- MAPDA (N6-Methyl-AMP deaminase)
- MB (myoglobin)
- MGST1 (microsomal glutathione S-transferase 1)
- MGST2 (microsomal glutathione S-transferase 2)
- MGST3 (microsomal glutathione S-transferase 3)
- MPO (myeloperoxidase)
- MT-III (transcription initiation factor TFIID subunit 4)
- NQO1 (NAD(P)H quinone dehydrogenase 1)
- NXN (nucleoredoxin)
- PGP (phosphoglycolate phosphatase)
- PNKD (PNKD metallo-beta-lactamase domain containing)
- PRDX1 (peroxiredoxin 1)
- PRDX2 (peroxiredoxin 2)
- PRDX3 (peroxiredoxin 3)
- PRDX4 (peroxiredoxin 4)
- PRDX5 (peroxiredoxin 5)
- PRDX6 (peroxiredoxin 6)
- PRXL2A (peroxiredoxin like 2A)
- PTGES (prostaglandin E synthase)
- PTGS1 (prostaglandin-endoperoxide synthase 1)
- PTGS2 (prostaglandin-endoperoxide synthase 2)
- PXDN (peroxidasin)
- PXDNL (peroxidasin like)
- RAB29 (RAB29, member RAS oncogene family)
- RAB40B (RAB40B, member RAS oncogene family)
- RDH11 (retinol dehydrogenase 11)
- RDH12 (retinol dehydrogenase 12)
- SELENOS (selenoprotein S)
- SELENOT (selenoprotein T)
- SESN2 (sestrin 2)
- SLC11A1 (solute carrier family 11 member 1)
- SLC22A2 (solute carrier family 22 member 2)
- SLC29A4 (solute carrier family 29 member 4)
- SLC39A8 (solute carrier family 39 member 8)
- SOD1 (superoxide dismutase 1)
- SOD2 (superoxide dismutase 2)
- SOD3 (superoxide dismutase 3)
- SRXN1 (sulfiredoxin 1)
- SUCLG1 (succinate-CoA ligase GDP/ADP-forming subunit alpha)
- TP53INP1 (tumor protein p53 inducible nuclear protein 1)
- TPO (thyroid peroxidase)
- TST (thiosulfate sulfurtransferase)
- TXNRD1 (thioredoxin reductase 1)
- TXNRD2 (thioredoxin reductase 2)
- TXNRD3 (thioredoxin reductase 3)
- UBIAD1 (UbiA prenyltransferase domain containing 1)
